Compound: PD148361
Species: Homo sapiens
Database: Probes & Drugs

Targets (8):
- ALDH1A1 (aldehyde dehydrogenase 1 family member A1): biochemical pActivity 5.0
- MAPT (microtubule associated protein tau): biochemical pActivity 4.7
- CYP1A2 (cytochrome P450 family 1 subfamily A member 2): biochemical pActivity 5.9
- CYP2C9 (cytochrome P450 family 2 subfamily C member 9): biochemical pActivity 5.4
- FTL (ferritin light chain): biochemical pActivity 4.85
- LMNA (lamin A/C): biochemical pActivity 7.5
- CYP2C19 (cytochrome P450 family 2 subfamily C member 19): biochemical pActivity 5.45
- RORC (RAR related orphan receptor C): biochemical pActivity 4.72
